egg laying phases variant
Caenorhabditis elegans, WormBase phenotype annotations

Fluctuation pattern between inactive, active, and egg-laying states is atypical, based on the analysis of the distribution of the log intervals of egg-laying events compared to control.

Identifier: WBPhenotype:0001063
Parent terms: is a egg laying irregular
Child terms with annotated genes: inactive phase variant (3); active phase variant (3)

Genes whose perturbation gives this phenotype (2):
- eat-20 (Abnormal pharyngeal pumping eat-20): (allele) WBPaper00003907
- H30A04.2 (ncRNA): (allele) WBPaper00003907

Further genes annotated to more specific terms (6):
- npr-4 (G-protein coupled receptors family 1 profile domain-containing protein)
- goa-1 (Guanine nucleotide-binding protein G(o) subunit alpha)
- cat-4 (GTP cyclohydrolase 1)
- npr-11 (Putative neuropeptide Y receptor 11)
- flp-1 (SQPNFLRF-amide)
- npr-6 (G-protein coupled receptors family 1 profile domain-containing protein)
